Transcription factor: FIP1L1 (factor interacting with PAPOLA and CPSF1)
Species: Homo sapiens
Database: TransmiR v3, ChIP-seq

Level 1: binding at a predicted promoter (28):
- hsa-mir-10396a
- hsa-mir-10396b
- hsa-mir-10401
- hsa-mir-12119
- hsa-mir-12136
- hsa-mir-1243
- hsa-mir-1302-10
- hsa-mir-1302-2
- hsa-mir-1302-3
- hsa-mir-3128
- hsa-mir-3143
- hsa-mir-3190
- hsa-mir-3193
- hsa-mir-3648-1
- hsa-mir-3648-2
- hsa-mir-4666a
- hsa-mir-4751
- hsa-mir-5087
- hsa-mir-5188
- hsa-mir-591
- hsa-mir-663a
- hsa-mir-6724-1
- hsa-mir-6724-2
- hsa-mir-6724-3
- hsa-mir-6724-4
- hsa-mir-6859-2
- hsa-mir-7111
- hsa-mir-8082

Level 2: binding at a promoter supported by high-throughput data (34):
- hsa-mir-1226
- hsa-mir-1278
- hsa-mir-130b
- hsa-mir-17
- hsa-mir-18a
- hsa-mir-19a
- hsa-mir-19b-1
- hsa-mir-20a
- hsa-mir-301b
- hsa-mir-30c-1
- hsa-mir-30e
- hsa-mir-3177
- hsa-mir-3680-2
- hsa-mir-4485
- hsa-mir-4498
- hsa-mir-4512
- hsa-mir-4639
- hsa-mir-4651
- hsa-mir-4761
- hsa-mir-4779
- hsa-mir-5000
- hsa-mir-5089
- hsa-mir-5695
- hsa-mir-636
- hsa-mir-6514
- hsa-mir-6515
- hsa-mir-6726
- hsa-mir-6741
- hsa-mir-6775
- hsa-mir-6816
- hsa-mir-6859-1
- hsa-mir-6859-3
- hsa-mir-762
- hsa-mir-92a-1
